Organism: Homo sapiens
Source: Harmonizome dataset DisGeNET Gene-Disease Associations
Set type: disease
Association: gene-disease associations curated from genetic association studies
Measurement: genetic association by data aggregation from genome-wide association and other genetic association studies

Genes (789):
STIL, GSTP1, TMEM132D, CEBPA, ASPM, SQSTM1, PARP9, NET1, CD69, CBL, IL24, ABCG2, ABCC3, DHFR, GAD1, MVP, SLCO1A2, VDR, VWF, NFKB1, YBX1, IFNA1, RB1, PROM1, CCK,
SPRY1, IGFBP2, PLK4, CD58, FBXL5, XCL1, CXCL8, FLT3, TICAM2, MSR1, SYK, OTC, NES, IL3, TCL1B, FLT3LG, BIRC2, HIF1A, MAP2K7, MAFK, TXN, GPT, FADD, PAM, FMN2,
GATA4, IRF1, WNT16, UHMK1, P2RY8, APRT, HDAC1, SERPINC1, CD19, CCL3, IAPP, MDM2, MCL1, TADA1, KIR3DL1, BIRC6, ABCB5, CTSG, TTC4, IDH1, CNTFR, MAPT, ZAP70, USP33, MAPK8,
USP7, H4C15, TYMS, SIRT1, S100A8, IL6ST, RUNX1, JAK3, BTLA, JAK2, IL2, MYH11, ITPA, TSPAN16, CDK6, FGF2, IL6, ASPA, FOXO1, BLVRB, CD48, ATN1, EZH2, COMMD3-BMI1, SLX4IP,
ALPP, IL7, CSN2, ALPI, HLA-DQB1, GSTT1, ZNRD2, TBC1D9, FBXW7, GGH, FOXP1, CHRNA4, BHMT, ADAMTS13, MSLN, CD6, BTG1, LMO2, CCL22, MEF2D, HNF4A, CCND2, CD33, ZC4H2, PARN,
SNAP25, LHX4, EXOSC6, IFNG, MTRR, ASPG, CD82, LSS, CYP3A5, GART, TPMT, G6PD, PRKAA1, ICAM1, CEBPE, PIP4K2A, H4C16, METTL14, NOTCH1, PMEL, ARR3, BCL2L11, TERF1, HOXD4, WWP1,
NELL1, ADRA2B, EPHX1, ZBTB7A, CCL2, FOXO3, SMR3B, ASIP, KDM5A, EP300, FAT1, MPO, IL12B, IL3RA, CRYZ, A1CF, CD40LG, ADRB2, JUNB, MLH1, ENDOU, NOS3, H4C4, MYDGF, TACR1,
LILRB2, WNK1, GSK3B, TRIM24, CCN2, UBE2Q2, CD44, SNAP91, EFNB1, B2M, MTAP, EEF1E1, JUN, PRKCZ, ZCCHC7, LIPA, SH2B3, DACT1, DLX3, HSPA4, ABCB1, IGFBP3, CREBBP, CTNNB1, CD79A,
RUNX1T1, EIF2AK2, NLRP3, ZNF521, LOC102724560, HLA-B, CKS2, TLE1, SLC28A3, CALM3, C3, IKZF5, CFL1, PTK7, DLL1, TMED7-TICAM2, MERTK, NUP214, H4C6, PDGFRB, SEPTIN11, MSC, YY1, ACTB, NTRK1,
SERPINE1, MOG, CALCA, GOPC, TCFL5, CBS, TNFRSF4, GPR42, OPN1SW, NSD2, A2ML1, MS4A1, SETDB2, ADRA1A, TP73, LAMTOR1, EGR1, CDKN1C, CD83, SPMAP2, ZBTB17, IKZF1, WBP1L, ATRAID, UGT1A1,
IL18R1, CYP2E1, GGT1, PECAM1, BRAF, FH, VEGFA, HLA-DRB1, TSGA10, HOXA9, ABCC2, TLR9, TLX3, OPRK1, RIPK3, H4C8, EVPL, RFC1, CXCR6, ABCC1, CORO1A, MTX1, CD200, ARHGAP24, NOTCH3,
HLA-C, ASRGL1, H4C1, MTR, SMCP, KRT20, IL33R, NR3C1, ABL1, GLI2, EFS, NXT1, CYP1A1, CDKN2B, GATA3, EIF4E, PSMD9, MAP2K1, RMDN1, ABO, TARP, IL12A, UMOD, MYC, SMYD2,
NEU3, CES1, CYP4F3, TMED7, LMO1, CLEC4D, PPP1R13B, PBX4, CASR, GATA1, PIK3CD, CSF2, IGF1R, FABP3, JAK1, PAG1, F2, CASP10, DUX4, ZNF695, IL27, KDM3B, EIF2AK4, S100A9, BIRC5,
HAVCR2, PIK3CB, TBL1XR1, CEL, MLLT1, MSH3, PIK3CA, AKT1, PHF2, PGF, LMNA, UNG, H4C12, CASP8, FADS1, CD37, CSF3, MPST, STAT1, RBP2, RPSA, HAL, MFAP1, IL4, BCL2,
IFI27, RUNX2, SPAG9, IDH2, SEPTIN5, COIL, MPRIP, ACKR3, MEIS1, CD38, TNFRSF13C, GLS2, BRS3, CDX2, ASS1, MARCKSL1, PTPN6, H4C9, CXCR3, AFF1, MMP9, HOXB7, PRF1, MDM4, BCR,
FOLH1, HPR, HRAS, SEPTIN4, SOD2, CERS6, SPHK2, FBXL2, TRG, IGF2BP2, SMS, FCGRT, ZNF384, CD52, CCL4, NCAM1, E2F1, BRD2, CD274, PIM1, CREBRF, WLS, CDKN1B, FER, APAF1,
SORL1, LPA, F8, PRKAB1, CD72, CR1, ABCA3, MME, CTLA4, RMDN3, BTK, CALM2, TNFSF13B, ADM, MCM2, PTPRA, LAT2, TAL1, ABCB6, UBE2I, ERBB2, PTP4A3, RAG1, TNFRSF9, SCT,
ABCC5, SMAD7, NHS, BCL6, HPSE, CD7, IL7R, TYK2, TCIM, SNX2, IGFBP7, SCLY, SLA, XRCC5, AFM, KMT2C, HAP1, HFE, TWIST2, GSTM1, KNL1, OPN1LW, CISH, ZMYND11, FUS,
CD34, PRPS1, AHR, AFF3, CD24, CD22, LBR, XPO1, CD59, SOS1, PML, ADA, GFI1, CDKN2A, AFF4, TLR4, IRS1, NBN, SLC19A1, NAAA, MARCKS, IL10, TERT, CSF1R, EPHB4,
CD14, CHI3L1, ARID5B, CD55, PTEN, IFNA13, DCK, PRMT5, MLLT10, LAMC2, IGK, S100A10, SYT1, CYP3A4, ACCS, HLA-A, NR1I3, CD40, PTPRC, ANXA2, CRHR1, KIT, H4C3, MAP3K20, TFRC,
GPR132, IFNB1, MTHFR, SYBU, CRLF2, TP53, CYFIP1, ENO2, EBI3, NME1, AURKB, NRAS, CD160, ACSS2, MAP3K12, RARA, TAC1, S100A6, GPER1, NFATC2, HSP90AA1, H4C14, CD86, RTEL1, SSTR4,
CILK1, REN, GSTK1, FLT4, CAMP, CDK4, PACSIN2, ANPEP, CCNA1, ADIPOQ, IGF2BP1, LRP1, ALB, NAT2, ELK3, GGTLC3, TCL1A, GH1, ZNF197, SMARCB1, ERCC1, TCF3, SMARCA1, RMDN2, PCDH17,
SFTPD, ELK1, CASP3, CLCF1, IL18, BMP4, CEACAM8, ATG5, MOCOS, IGFBP4, NAT1, KDR, PCBP4, CD80, S100A4, TCOF1, KRAS, FOSB, EPOR, ATIC, CALM1, FBLIM1, NQO1, FANCB, NUDC,
PICALM, NNMT, DEK, TNFSF13, GORASP1, ROPN1L, PAEP, UBASH3B, NT5E, EMCN, MAP3K10, GEM, CNTNAP1, MSTO1, NR1H2, CHRM3, EDNRA, EPHA1, ARPP21, LPAR2, EXT1, PSMB6, DDX51, HLA-DRA, CTCFL,
BMI1, SLC27A5, BLNK, TIMM8A, CCDC6, DCTN6, POTEF, SELE, HLF, ISG20, DPP4, UHRF1, ADAMTSL4, MLLT3, DLEU7, ATM, SET, HDAC9, CDKN2C, MBL2, TPM3, LEF1, GAS6, RASSF6, PPP1R13L,
CXCR4, HERPUD1, H4C5, TIMP2, CCN1, RASSF10, MBD2, PIK3CG, STAT5A, NEDD8, EBF1, FAS, FN1, SPP1, PCDH10, IL2RA, TPPP2, NRP1, WEE1, P2RY14, ANXA5, ASNS, MAGT1, MTOR, TYRO3,
CAT, FOS, PHC1, TRB, LETMD1, CKS1B, METTL3, HK1, KMT2A, FUT4, IL15, POU5F1, PAX5, AICDA, CCR7, RELA, KLHL1, SHMT1, PKD2L1, AKR1B1, PCSK9, CBFB, CEP72, TRD, LTB,
BRCA1, PIAS2, PIK3C2B, DDC, TSLP, FLT1, BACH2, WNT7A, CNDP2, TFR2, GATA2, DDR1, CXCL12, PHF8, PRKAR1A, PRKAA2, ETV6, IL17D, KCNH2, ROR1, MTHFD1, SUB1, CYP2D6, FANCL, DUSP7,
STAT5B, POLD1, FDXR, RALGAPB, BECN1, CD47, TRIM13, MTTP, CYP2B6, CAPG, CD46, H4C11, SPG7, PRAME, HPRT1, KIR2DS1, ATRX, OPRM1, TNFRSF8, H4C2, HERC1, TLX1, CIB1, MRPL28, ERG,
KITLG, ABCC4, IMPACT, FHIT, LRPPRC, LBH, CEACAM1, WT1, PTPN11, HPGDS, JUND, HOXA5, SYCE1L, MAP2K2, SYNE1, CXADR, H4C13, IGH, PLA2G15, MSH2, TNF, FPGS, IGF2BP3, SLCO6A1, RBM45,
NLRP2, CAV3, SOAT1, PLAT, MAPK3, GZMA, CDK2, NT5C2, CASP8AP2, ARHGEF1, RIN2, CDKN1A, COX8A, EPHA3, ITGA4, CCND1, HMOX1, TOP2A, PBX1, AKR1C3, TNFSF4, BCL9, HCST, MYCBP2, TAT,
TGFB1, CARD8, CD27, ZNF382, PIM2, B3GAT1, PRDM9, CTCF, KRT7, LEP, CDK9, NUDT15, PRDM2, TNFSF10

Gene list: Adult Acute Lymphocytic Leukemia
Link: https://www.disgenet.org/browser/0/1/0/C0751606
